microRNA set: GO0020027 hemoglobin metabolic process
Species: Mus musculus
Database: miEAA, miRWalk GO mature

microRNAs (3):
mmu-let-7b-5p mmu-miR-297a-5p mmu-miR-758-3p
